# Acute renal failure

Organism: Homo sapiens
Source: Enrichr library PheWeb 2019
Set type: genes mapped to variants associated with a trait
Resource: http://pheweb.sph.umich.edu/

Genes (22):
- CLRN3 (clarin 3)
- CNTNAP2 (contactin associated protein 2)
- DLG2 (discs large MAGUK scaffold protein 2)
- DSC1 (desmocollin 1)
- DYNLRB2 (dynein light chain roadblock-type 2)
- FAM133B (family with sequence similarity 133 member B)
- GPD1L (glycerol-3-phosphate dehydrogenase 1 like)
- GRK5 (G protein-coupled receptor kinase 5)
- IFI44 (interferon induced protein 44)
- MAP3K7 (mitogen-activated protein kinase kinase kinase 7)
- ORC3 (origin recognition complex subunit 3)
- PAPOLA (poly(A) polymerase alpha)
- PLSCR4 (phospholipid scramblase 4)
- RP1-102H19.8
- SLC12A8 (solute carrier family 12 member 8)
- SLC24A3 (solute carrier family 24 member 3)
- SOX4 (SRY-box transcription factor 4)
- TENM2 (teneurin transmembrane protein 2)
- TENM3 (teneurin transmembrane protein 3)
- TLE3 (TLE family member 3, transcriptional corepressor)
- ZIM3 (zinc finger imprinted 3)
- ZNF148 (zinc finger protein 148)
